Organism: Rattus norvegicus
Source: Alliance of Genome Resources disease annotations
Evidence codes: IEA electronic annotation

Associated genes (1):
- Kif1a (kinesin family member 1A): implicated via orthology, IEA based on KIF1A (Hsa)

Disease: hereditary sensory neuropathy type 2C
A hereditary sensory and autonomic neuropathy type 2 characterized by peripheral nerve degeneration and progressive distal sensory loss that has material basis in homozygous or compound heterozygous mutation in the KIF1A gene on chromosome 2q37.
Identifier: DOID:0070147
Synonyms: hereditary sensory and autonomic neuropathy type 2C; hereditary sensory and autonomic neuropathy type IIC; hereditary sensory neuropathy, type IIC; HSAN2C; HSN2C
Parent terms: is a hereditary sensory and autonomic neuropathy type 2
